StemCell_Hao09_97genes
Homo sapiens, GeneSigDB

Supplementary Table S7. Genes found in the top ten clusters using gene-annotation enrichment analysis of DAVID

Tissue: Stem Cell
Study organism: Human
Platform: affy_U133Plus2
Source paper: PMID 20077526, TableS71

Genes (80):
PCGF2, PRKX, DSC2, ATP6V1C1, GEMIN8, SPATA20, UQCRB, TEAD3, RBMS1, RAB2A, BMAL1, ATP5IF1, MARCKS, LYN, AKAP17A, ATP8B3, CHD7, KCTD15, TSFM, AP1S2, TLE1, WDR33, LAMA5, OVOL1, ITPR1,
SYK, TRAPPC2, SLC16A14, CCN3, RAB38, HOXB8, VIRMA, COL6A1, VDR, SAV1, GCHFR, MSX1, DKK1, MECOM, PEG10, OSR2, TBL1XR1, SERPINE1, TBC1D31, GGH, COL6A3, PDGFC, ACSM3, SIN3A, SYBU,
CDC42EP4, SLC16A6, GLIS3, NFE2L3, DUS4L, CTHRC1, SLC39A4, FOXO1, MITF, MBD2, SMARCA2, SEMA3A, SLC2A3, RPS6KA2, SLC30A1, MAP4K4, SEC24A, UPP1, JADE1, SHROOM3, STXBP6, AL353715.1, DCLK1, CA2, THBS1,
GRHL2, CD24P4, MID1, ARHGEF19, SDCBP
